response to potassium ion
Arabidopsis thaliana, Gene Ontology annotations

Any process that results in a change in state or activity of a cell or an organism (in terms of movement, secretion, enzyme production, gene expression, etc.) as a result of a potassium ion stimulus.

Identifier: GO:0035864
Synonyms: response to K+ ion; response to potassium
Parent terms: is a response to metal ion
Child terms with annotated genes: cellular response to potassium ion (3)
Aspect: biological process
Evidence codes: IEP expression pattern; IMP mutant phenotype

Genes annotated directly (5):
- AT2G23440 (uncharacterized protein): involved in, IEP PMID:24179095
- AT3G46960 (RNA helicase, ATP-dependent, SK12/DOB1 protein): acts upstream of or within, IMP PMID:21535471
- AT3G50610 (DNA-directed RNA polymerase II subunit RPB1-like protein): involved in, IEP PMID:24179095
- ETO1 (tetratricopeptide repeat (TPR)-containing protein): involved in, IEP PMID:38497551
- TNO1 (TGN-related, localized SYP41 interacting protein): involved in, IMP PMID:21521696

Further genes annotated to more specific terms (3):
- MYB59 (myb domain protein 59)
- RAP2.11 (uncharacterized protein)
- PCAP1 (plasma-membrane associated cation-binding protein 1)
